Organism: Gallus gallus
Source: Gene Ontology annotations
Aspect: biological process
Evidence codes: IEA electronic annotation

Genes annotated directly (1):
- RAC1 (ras-related C3 botulinum toxin substrate 1 (rho family, small GTP binding protein Rac1)): involved in, IEA

GO term: positive regulation of ovarian follicle development
Any process that activates or increases the frequency, rate or extent of ovarian follicle development.
Identifier: GO:2000386
Parent terms: is a positive regulation of developmental process; is a regulation of ovarian follicle development
Regulates: positively regulates ovarian follicle development
